RPL23A
Homo sapiens, Enrichr library huMAP

Set type: proteins that physically interact with the named protein or belong to its complex
Resource: http://proteincomplexes.org/

Genes (56):
- RPL27A (ribosomal protein L27a)
- RPS3 (ribosomal protein S3)
- EBNA1BP2 (EBNA1 binding protein 2)
- ZNF622 (zinc finger protein 622)
- RPS9 (ribosomal protein S9)
- DDX47 (DEAD-box helicase 47)
- RPL34 (ribosomal protein L34)
- RIOX2 (ribosomal oxygenase 2)
- RPL26L1 (ribosomal protein L26 like 1)
- TUFM (Tu translation elongation factor, mitochondrial)
- RPLP2 (ribosomal protein lateral stalk subunit P2)
- PES1 (pescadillo ribosomal biogenesis factor 1)
- RPS7 (ribosomal protein S7)
- TSR1 (TSR1 ribosome maturation factor)
- YBX1 (Y-box binding protein 1)
- NPM3 (nucleophosmin/nucleoplasmin 3)
- RPS3A (ribosomal protein S3A)
- RPL26 (ribosomal protein L26)
- RPL6 (ribosomal protein L6)
- SND1 (staphylococcal nuclease and tudor domain containing 1)
- G3BP1 (G3BP stress granule assembly factor 1)
- RPL13 (ribosomal protein L13)
- MTHFD1 (methylenetetrahydrofolate dehydrogenase, cyclohydrolase and formyltetrahydrofolate synthetase 1)
- RPL10A (ribosomal protein L10a)
- RPL14 (ribosomal protein L14)
- RPL30 (ribosomal protein L30)
- RPS5 (ribosomal protein S5)
- RPS27A (ribosomal protein S27a)
- CANX (calnexin)
- RPL7 (ribosomal protein L7)
- SLC25A6 (solute carrier family 25 member 6)
- RPS20 (ribosomal protein S20)
- RPL10 (ribosomal protein L10)
- RPS8 (ribosomal protein S8)
- IGF2BP3 (insulin like growth factor 2 mRNA binding protein 3)
- RPS15 (ribosomal protein S15)
- RPS4X (ribosomal protein S4 X-linked)
- HSP90AB1 (heat shock protein 90 alpha family class B member 1)
- RPL3 (ribosomal protein L3)
- RPL11 (ribosomal protein L11)
- RPS15A (ribosomal protein S15a)
- RPL39 (ribosomal protein L39)
- RPL22 (ribosomal protein L22)
- HNRNPU (heterogeneous nuclear ribonucleoprotein U)
- RPL36AL (ribosomal protein L36a like)
- RRBP1 (ribosome binding protein 1)
- HADHA (hydroxyacyl-CoA dehydrogenase trifunctional multienzyme complex subunit alpha)
- RPL21 (ribosomal protein L21)
- RPF2 (ribosome production factor 2 homolog)
- RPS25 (ribosomal protein S25)
- RPS27 (ribosomal protein S27)
- RPL27 (ribosomal protein L27)
- RPL3L (ribosomal protein L3 like)
- NAP1L1 (nucleosome assembly protein 1 like 1)
- FAU (FAU ubiquitin like and ribosomal protein S30 fusion)
- RPL37 (ribosomal protein L37)
